# ZNF688 (zinc finger protein 688)

Organism: Homo sapiens
Source: ChEA3 tissue library, endocrine glands
Content: genes co-expressed with the factor in samples of this tissue

Co-expressed genes (300):
PDGFA, SCYL3, PLAG1, HEPACAM, AC006509.7, NCALD, RPSAP48, GFOD1, CACNA1A, LCMT2, PLEKHA3, PHACTR1, ZNF302, PPM1N, BTN3A2, KLLN, LPAR4, DPP6, PRRT2, GPM6A, TNFSF13B, ZNG1E, NEUROD2, RP11-113I24.1, SLC25A48,
MIXL1, SCIN, PCDHGA10, HS3ST1, AC000367.1, RASGEF1B, GMFB, CLDN11, NMD3, SIX3, KAT7, CARMIL1, APOOL, FGF23, LRRC69, DNMT3A, ZNF26, USP8, DIS3L, PPM1K, PRRG3, RP11-628J14.1, KCNJ3, SPATA4, UBE2D4,
GBP1P1, RBFOX3, CDIN1, MARCHF6, CTD-2521M24.4, RPS6KA6, PCDHB1, ARID3A, MSR1, BMPR1B, ST8SIA1, ANKS1B, RP3-499B10.3, NOG, LYPD4, SINHCAFP3, MTHFD2P1, RP11-38O23.4, NKX3-1, DCD, FAM124A, RPGRIP1, NOVA1, FGF8, SLC3A1,
KCNJ15, MYADML, RP13-93L13.2, HMGN1P14, RAB12, UBTFL11, ATAD3C, MIX23, NPM1P40, ME2, MYO15A, UBE2N, MED19, SHOX, APOBEC3D, CRB1, RP11-93O17.2, PLD5, NOX4, GPR85, MOGAT3, CCDC170, B3GNT7, KLRK1, ARID5B,
PTGR3, TTC39C, EEF1A1P31, STK31, ANKRD1, RP11-680E19.1, CYP2C19, RP11-43P5.1, ARHGEF26, SENP2, SEPTIN12, HNF4A, GDPGP1, LMOD3, AFMID, VRK3, SLC60A2P1, WIPF3, ESRRB, IL5RA, TBR1, B3GAT2, HIF3A, BACH2, DDX4,
AC073055.2, LRTM1, RP11-354K4.1, RHOXF2B, MORC2, ADD2, SOX11, RRN3P3, ZNF333, MAFF, KNL1, CELF4, CRIPT, RP11-484L7.1, EFNA5, RPL23AP15, DPPA3, KCNJ2, SCGB2A2, CFAP251, TCL1B, DNAJB5P1, PDCD4, NDUFV3, COMMD4,
METTL2A, BUB3P1, AC111200.2, STMP1, SRGAP1, MRPS23, RNF152, FANCD2, ST18, RBM22P2, FAM76A, BTBD7P1, BUB1B, MARVELD2, CNDP1, TEX11, DAAM1, BCDIN3D, RP11-694O4.1, MORN3, PAN3, NTNG1, CPEB1, RP11-462B18.1, CCNI2,
CHST5, RP1-34L19.1, SLITRK5, DAW1, SLC2A4, RP11-324H7.1, SENP5, RPL12P13, AC005086.2, DNAH3, RAD52, SLITRK2, C16orf54, MAST4, NABP1, VLDLR, NEUROD1, EMP2, PGBD4, ADAMTS4, ERCC4, INPP5F, FOXP1, MYOG, MAST3,
AL353898.1, TDRD12, NANOG, ZNF414, RNF122, RP11-312J18.5, AC008686.1, LIPH, RNF168, EYA1, CNKSR2, RPS3AP46, FZD7, ZBTB8A, GABBR2, LPIN3, RP5-928E24.4, ARHGAP42P5, GRM3, AXL, DLX6, SP110, CD47, SEZ6, GPR35,
RP11-154D6.2, CHMP4B, BTBD9, KHDC3L, SNX31, SCN11A, SCRG1, PKP2, SHH, EML6, USP27X, TIMM50, ZNF570, FCRL2, MTND4P6, DYDC1, AMER2, ITPRIPL1, BUB1, RPGRIP1L, GJD2, RP11-179A10.2, MARCKSL1P2, ZNF280B, DPPA4,
MARVELD3, GPR83, IL10, NR6A1, NEK5, GPLD1, SHROOM1, SLC7A14, TTC17, MLLT3, KCNH6, NIFKP4, LIN52, SSH1, MAEL, MLANA, ZC3H8, SYT14, SCLY, SSR1, ZNF3, C5orf63, IL1RAPL1, RP11-44M6.3, HS3ST3B1,
DCUN1D3, RSKR, LRRC4C, C17orf75, ZNF121, C3orf70, GRIN2A, GRIN3B, CTC-281F24.3, HNRNPA1P54, CARD8, CNOT9, RP11-473P24.2, LLNLF-187D8.1, TUBB8, GABRA3, TFAP4, CHST12, GPALPP1, HTATSF1P1, SLC30A4, SFI1, TRIM41, ZBTB8B, LAMB4
